L-363
Homo sapiens, Harmonizome dataset GDSC Cell Line Gene Expression Profiles

Multiple myeloma cell line expressing syndecan-1. (BRENDA Tissue and Enzyme Source Ontology, BTO_0003308)

Set type: cell line
Association: gene-cell line associations by differential expression of gene across cell lines
Measurement: gene expression by microarray

High expression (323):
HINT1, SLC25A5, IFNAR2, SPCS1, LEFTY2, NDUFA1, MAP3K14, SUB1, ZBTB38, CDV3, RNF113A, RASA2, TXNDC5, BTN2A2, SLC25A20, VOPP1, SSR4, MDH1, LIMD1, JCHAIN, HRC, PRKD3, SLC25A4, IGL, TNFAIP8,
ADAM23, ATP5F1A, LDHA, CTNNA2, TNFRSF17, PRDM5, TMCO1, PPIA, UBE2E1, COX7C, ST8SIA4, MRPL34, ATG3, UBA5, SLAMF7, COMMD3, CLEC7A, SELENOT, IDH3A, GPRC5D, ELL2, CYCS, HPRT1, ERP29, DCC,
UQCRB, TERT, DMXL1, CHST12, GUSB, IGLV2-14, CD48, ALG5, MTDH, RPL10, MAN2A1, OXNAD1, HMGN4, PDLIM3, PRDX3, UTP3, BMP8B, CCR10, CD28, MAN1A1, ATG4A, BMI1, GAS2, TREX2, TENT5C,
UAP1, RPN1, COX6A1, TNFRSF13B, KCNA4, GABRA4, RPS3A, MEF2C, BMP6, IRF4, RPL29, TXK, DEPTOR, GAB1, GNG7, RPS23, CACNB4, BUD23, RNF170, CEACAM21, CYP11B2, HIGD2A, ATP5MC3, TRAM1, PSMA2,
PDK1, CCR1, FASTKD1, SPCS2, CDKN2C, KCNA3, MLLT3, FKBP11, HOMER3, ME2, NSA2, SSR2, OAZ1, RAP1A, HBS1L, EPOR, VDAC1, SLC25A3, CASP10, RPL39, RPL30, STT3A, DNAJC4, RPL7, TEC,
LIME1, IGHG1, RPS15, MGAT2, PIK3CG, ADAM22, EEF1B2, DDOST, ZNF365, PMVK, INPP4A, POLR2J, ABHD14A, RAB33A, RHOA, ERP44, LGTN, HSD17B8, ST3GAL6, SAP30, RPS24, COX5A, ITGB7, EEF1A1, EIF3E,
TRIB1, DDX46, ZNF44, PPP1R2, RPL4, RPL3, CLPP, MMP19, TECR, ATP5F1D, RPS17, CLIC2, RPL35A, GTF2E1, SPINK2, PDCD1, FH, RPLP0, NACA, UBE2J1, DEFA6, GLA, ZNF217, DKFZP586I1420, TSHR,
DERL1, HHLA1, KLF2, ALDH8A1, PABPC4, CHCHD2, ITGA8, PIM2, RPL24, GAPDH, WNT2, PGK1, MTCP1, MANF, IL2RG, MEFV, PRDM1, MANEA, ITGA4, RPLP2, RACK1, RPS2, KLK3, PTEN, BEST2,
AP3S1, AMPD1, NNT, ATP8B2, CEND1, PTPRJ, DECR1, PIGF, EAF2, RAB36, EVX1, UGT2B17, NDUFB5, PRDX4, CHRNE, COX6C, TNFSF8, RPL17, NDUFA6, SLITRK5, ADAMTS7, ATP5PO, CETN1, MCTS1, IFNA13,
RPS18, EIF3H, OPHN1, QPCT, STK4, PABPC3, MAS1, OR1A1, H2BC13, NXPH4, TRPC4, UMOD, MR1, NFIL3, TCP10L3, AIFM1, HAX1, ANKRD49, UQCR11, NCR2, NDC1, QARS, NDUFA7, CCNG1, SLC25A12,
SENP2, RPL32, LMAN1, KIAA1217, SS18L2, SPCS3, BTF3, KDM3A, EMC3, CCR3, ANKRD12, GPI, CLK3, RPL10A, CCL25, DDX17, NGLY1, DIPK1A, UQCR10, PPWD1, PPP3CC, PDIA6, CA7, KLF13, RASGRP3,
RPS27, MAPK4, CDK6, RPL35, CHST15, GGTLC1, AP3B1, SRPRB, IFNAR1, XBP1, TLR7, RPS7, GNPAT, TAF9, B4GALT3, ACVR2A, CLCC1, RPS27A, H3-3A, TTLL3, OXCT2, NDUFA2, RPS4X, ZBTB33, RPL6,
TRPC5, ALG3, COX4I1, FAM135A, BCCIP, SLC15A2, CDKN1B, HIGD1A, TOPBP1, PLEKHA2, ERGIC3, PTDSS1, DOC2B, SELPLG, GGH, CR1, GFRA4, RPS6, NPHP1, DUSP22, CDYL, PTK2B, BRCC3

Low expression (206):
KPTN, ATF7IP, VAV2, THBS3, OGFRL1, TRIO, B4GALT5, PUDP, SCAF8, AHDC1, ZNF175, SYNGR1, POFUT1, ETFB, SLC5A3, ZNF83, ERN2, CDK5R1, PELP1, STAU1, AHCTF1, HIF1A, HSP90AA1, APP, NDEL1,
COLGALT1, DSC3, BCL7A, IFT140, CLIP2, CDK19, FAIM, ETNK2, PLSCR4, HERC6, RPS6KA4, SEMA4F, ZNF32, SRPX, SEPTIN9, NOC2L, CLCN6, ARHGEF10L, KIAA0753, GTF2H5, PRKCA, KRT10, DYNC1H1, ZNF532, NINJ1,
VPS52, TRIM44, HSF2BP, BAIAP2, STS, FTH1P5, AHI1, DGCR2, GPR65, ZFP30, ZNF674, RAB13, TMEM176A, FANCL, IL17RC, FUT4, LIMA1, ZCCHC2, ALCAM, SRD5A3, AUTS2, AHR, PLPP3, ARHGAP32, KDM6A,
HDAC2, POLDIP3, KBTBD11, TBC1D2B, PRDM4, IDH2, SNX7, BAG5, SAV1, CEMIP2, ASAP2, ZMYM1, KDM5C, DUSP10, RIGI, PYGB, SLC7A8, PFN2, SCML1, ACOX3, BCL2L1, PPFIBP1, CD9, HSD17B1, WSB2,
GSN, LRRC41, CDC42EP1, DVL2, TAB2, HK1, FUBP3, TULP4, SC5D, DSG2, VWA5A, MTCH1, YWHAE, ISG15, FGD6, CERS6, PATZ1, CSNK1D, MRPS6, ARMCX1, ZSCAN31, FUT6, SCARA3, EPB41L4B, PLEKHB2,
GPRASP3, GPR107, RNF20, IBTK, RRAS2, PAPOLA, MFHAS1, HACD1, DICER1, IFIT5, DHRS3, MORF4L1, TBC1D8, IGSF3, SH2D2A, DDX24, ZNF571, BCAR3, FTH1, HDLBP, BCL6, ZFP37, TBL1Y, STC1, MYO1B,
JCAD, H4C3, XRCC3, MAGED1, PDGFRL, GAB2, KCTD12, TAX1BP3, KIR3DX1, MT1X, MPP3, VCL, PROS1, ANKRD6, ATP9A, LAMB2, GPR85, DNAL4, GOLGA5, DYNLRB1, NPAS2, ATXN3, SERPINB6, VEZF1, CNP,
PRPF8, DDR1, ZC3H14, PTPN3, SCCPDH, WWC2, WASL, CUEDC1, RCOR1, PHLDB1, SERPINE2, PKNOX2, RAI14, ADARB1, SLC35D2, ANO1, ANXA1, CA1, PRPF6, LRRC1, ZNF573, VAT1, DAP, TANC2, SLC36A1,
LPL, HSF2, DDAH1, RUNDC3A, OBSL1, PSMC1
